21131918-Table1
Homo sapiens, Enrichr library GeneSigDB

Study: PMID:21131918
Set type: gene signatures transcribed from tables of published papers
Resource: https://pubmed.ncbi.nlm.nih.gov/22110038/

Genes (9):
CDKN2A DKK1 HNF1B MDM2 PGR TFF3 TP53 VIM WT1
